Cockayne Syndrome, Type I
Homo sapiens, Enrichr library DisGeNET

Set type: genes associated with a disease
Resource: https://www.disgenet.org

Genes (50):
ABCB1, ACE, AKR1B1, ALAS2, APOE, CDKN1A, CSH1, CSH2, CXCL8, CYBB, EPO, ERCC2, ERCC4, ERCC5, ERCC6, ERCC8, FCGR3A, FCGR3B, FOXP3, HLA-DRB1, HMOX1, HSPA9, IDO1, IFNG, IL10,
IL17A, IL18, IL2, IL6, MAPK3, NES, NFATC2, NOS3, PGBD3, POLH, POLQ, PPIA, RBM45, SERPINE1, SLC12A9, SLC30A10, SLC30A8, SMN1, SMN2, STAT1, TBC1D9, TXNIP, XAB2, XPA, XPC
